# GATA20 binding targets (part 1 of 2)

Organism: Arabidopsis thaliana
Source: Plant Cistrome DAP-seq (O'Malley et al. 2016)
Assay: DAP-seq on PCR-amplified, unmethylated leaf genomic DNA
Peaks: 17519
Target rule: peak summit from 1,000 bp upstream to 200 bp downstream of the gene start

Genes with a peak near their start (5169):
AT3G47850, AT4G40065, AT2G36720, AT5G02060, AT4G19829, AT5G08780, AT1G71420, ABCG37, AT3G24614, AT1G31430, GRF2, AT5G26990, STR16, AT3G13420, RGXT3, AT2G01920, SIRANBP, AT1G76530, AT1G16180, AT1G59660, CYCB1;4, WIT1, AT5G15950, AT3G52072, VIIIA,
AT5G06770, AT1G20240, AT1G22630, BRCA2B, CYP702A3, AT3G58760, NRPB2, AT3G13061, AT2G23970, AT5G51960, AT5G03090, AT1G37010, AT3G44326, AT1G32910, AT5G48750, NUB1, DRT112, AT5G28262, AT5G65760, AT2G21700, ACL, AT1G52640, AT2G40640, AT5G42895, AT3G17530,
AT5G13200, AT5G15660, ABCI20, AT1G79620, AT3G12130, TOM1, AT1G72740, AT1G79980, AT4G08940, AT1G29357, AT1G01471, AT1G48598, AT5G44660, AGP7, AT4G15715, AT2G19340, AT5G54850, MLP-300B, AT2G45780, ATCES1, SEC15A, AT1G10380, AT5G66816, AT3G14260, NPC2,
SCPL27, AT3G51930, AT5G38005, AT5G46980, AT1G51720, SKIP2, AT3G33393, AT5G46810, AT5G63740, TRM82, AT5G59050, AT1G45165, AT2G29040, NDB2, AT3G14320, AT5G57200, AT2G05765, RPA70B, AT1G17520, AT4G37420, AT5G42150, AT2G23118, SRO5, AT3G49790, AT4G31790,
AT5G16900, EHD2, AT3G12290, AT5G41992, COPT2, CYC1BAT, AT5G26130, AT3G30845, GSTU2, SIGA, AT5G12010, RFI2, AT2G05915, AT2G18100, DHDPS2, AT4G15730, IQD28, AT1G20290, AT5G24710, AT5G09995, AT4G34790, AT3G57370, AT5G45472, AT5G40400, AT3G55520,
AIP2, EMB2753, AT1G50575, AT1G67760, AT2G05600, AT4G25585, AT5G27650, AT3G12880, ARAC1, AT1G76570, AT1G10220, AT4G35220, AT5G54375, AT2G33000, AT5G42470, AT2G14810, GLK2, MGT7, ATBCAT-5, AT5G43455, DiT2.2, AT2G38152, AT4G19480, AT2G05518, PRA1.A1,
TBL30, AT1G69818, AT5G65440, AT3G46450, AT1G07940, AT3G44630, AT1G18735, AT4G15930, AT1G32520, 4CL8, AT4G38550, AT5G28919, AT1G28060, RACK1B_AT, AT1G52800, AT1G20110, AT2G41640, AT5G08770, AT3G36659, AT3G48298, RS27A, ANNAT3, TPR10, AT1G54575, NBS1,
AT2G18190, CPK25, AT3G03852, AT1G31520, AT5G25754, PDE318, AT3G14075, AT4G12270, AT5G49210, AT1G21327, AT4G33480, AT5G06420, AT4G19550, ROPGEF3, AT4G15955, AT3G32920, AT3G43950, AT5G14890, AT5G48340, AT4G13495, HKL1, AT2G20320, AT4G26660, AT1G62181, AT2G46490,
AT3G08000, AT4G40042, AT1G15180, AT3G17020, AOR, AT1G11110, AT3G44800, AOX1C, AT4G30100, AT2G44995, AT5G13100, AT2G46910, EXT4, AT1G19310, AT5G45690, AT2G37680, AT5G62340, AT4G35589, E2F1, AT1G63770, AT1G51402, AT5G23390, GH3.9, UBQ4, AT5G54750,
AT1G04840, UKL3, LGO, AT4G21140, AT3G62650, AT4G33380, AT2G39260, RPN12b, AT5G39024, AT5G48310, ORP3B, AT1G25682, AT1G53350, BEH3, AT4G31050, NAP5, AT1G62020, AT3G23860, ALA2, AT1G04780, AT1G67920, AT5G24450, GPX8, LEJ2, AT1G33080,
ZFP1, AT1G02350, AT1G70430, AT3G09700, AT2G32320, AT5G37667, AT4G34215, PHT1;9, CRCK1, AT2G36815, AT5G48385, AT5G08630, AT5G63905, AT2G15360, AT5G66755, AT2G46290, PMEPCRA, AT1G74205, AT4G26940, AT1G78500, AT5G01890, FLA20, AT5G57565, AT1G12790, AT1G19460,
IMS1, WRNEXO, AT2G46600, AT5G16375, AT3G27250, AT4G29548, AT1G53950, AT1G30540, AT4G22630, AT3G47630, AT5G60160, AT4G26220, AT1G01230, AT1G31450, AT5G41850, AT4G19191, AT1G07270, AT2G20010, hemf2, AT5G43770, AT1G08950, AT1G50740, DPD1, AT5G60980, AT1G25400,
AT2G44525, AT3G20510, AT1G09640, AT1G61640, ATK4, SK18, SLP1, AT4G04404, AT2G42750, AT3G27500, GRXC2, AT2G28390, AT5G58000, AT5G37320, KTI1, AT3G57958, AT2G47740, AT1G70581, AT3G03847, ADR1-L2, AT4G35130, AT3G28650, RECA2, AT2G43670, AT5G52990,
AT4G23360, AT5G53635, AT3G03460, AGP19, AT5G40900, AT5G61920, AT4G33870, BRL2, AT1G72020, AT4G20420, AT4G01860, TET11, AT2G42710, AT3G01313, AT5G63145, PUB23, WOX2, CYP71B29, AT4G22160, AT3G05220, AT5G18790, AT1G69710, AT1G23070, AT5G16730, AT1G69485,
AT4G14305, U2.3, AT1G07700, CAS1, CPSUFE, HXK1, AT4G35500, AT3G53550, AT5G67290, SDH2-2, SAR1, ZIP11, MSD1, AT2G34730, AT1G63840, CKA3, ALF4, AT2G38840, AT3G06610, PIMT2, AT5G20885, AT1G50340, PIRL6, AT1G03910, AT1G29880,
AT4G09070, RDR6, LSM1B, VAP27-1, AT3G26730, AT5G59690, AT5G48440, AT2G30050, ATK5, AT1G19980, PEPKR2, AT5G63010, AT4G12230, CPR1, AT1G74300, AT5G23700, AT1G34315, AT3G11800, AT4G00990, PR5, AT2G32650, JAZ7, AT3G09250, CDT1A, AT1G02391,
AT3G06310, ATG3, AT1G15900, AT3G02750, AT4G18380, AT3G23870, MIR850, THH1, AT1G48195, AT3G61310, AT4G21170, LCR86, WRKY10, TUA6, AT3G08960, AT2G15318, AT3G62360, IM, AT4G36750, AT5G26360, PGGT-I, AT1G63660, AT1G31000, AT3G14970, AT5G59060,
EMB2788, ABCG43, AT5G45560, AT3G46160, AT4G14530, AT2G17525, AT5G10780, AT3G16970, AT3G53342, AT2G47570, AT1G61850, PIMT1, AT1G04350, UKL4, ACA1, AT5G61470, RPN1B, AT5G37380, AT1G30290, CYC3B, AT3G57960, UBP10, ckl7, AT3G29180, PLL1,
AT5G49470, AT3G49400, PK1, GEX1, AT3G58590, KAO2, H2AXA, AT1G16445, WAT1, MIR166f, IDH2, ATS2, AT4G14490, FZF, AT4G17830, AT3G43660, AT3G09620, AGD11, AT1G31780, AT1G42525, AT1G78882, AT4G05270, AT1G04320, LTI65, LON2,
HEB2, PIPK10, CIP1, GDC1, AT4G21020, XRCC3, AT2G46320, AT5G04670, AGP15, EBS5, AT4G19630, EMB2804, AT1G35180, KMS2, PR-1-LIKE, AT1G20040, AT1G78750, SDH3-1, TLP8, AT5G22600, JAX1, CYCD2;1, GONST2, ATU2AF35A, AT1G76050,
AT1G28140, NADK3, AT2G26030, AT3G06240, DOF2.4, DRP3A, AT1G34340, AT1G52060, WTF9, AT1G47380, APPR6, AT2G21980, AT1G42960, VFB1, AT2G32645, AT4G13450, AT1G67570, AT1G05785, ATB' BETA, SDH2-1, AT4G38710, AT5G65015, AT1G46840, AT5G39410, AT2G29210,
PUM5, AT2G33640, AT2G43690, AT3G10860, AT5G05130, AT5G11830, NRT2.7, AT5G61445, ATPMEPCRB, AT1G12672, NUC-L2, ZIP8, AT5G10200, AT1G61430, AT4G17930, AT4G12600, AT4G35980, BIP2, MUR1, AT5G40320, ATOZI1, AT1G75960, AT3G58196, TBL22, AT4G02220,
AT1G32220, AT5G16950, MED6, AT1G78890, AT1G25480, AT5G37430, LINC4, AT4G03090, AT5G53320, AT5G17360, TBL3, AT3G12650, AT5G66562, AT2G43880, TGH, PUM14, AT5G60080, AT3G22870, AT5G60150, AT1G15320, AT5G27300, AT4G17240, DRP3B, TRM9, AT3G41979,
GS1, AT1G20880, SWI3C, PEX11B, CPN60B, AT4G02733, ZAR1, AT5G40670, AT2G21960, AT2G12461, AT2G44360, EME1B, AT3G01572, AT3G27180, AT5G16650, AT2G39610, CNX3, AT1G03320, AT1G27280, ARD4, AT1G14640, AT4G16930, AT2G41473, AT3G54360, AT5G48830,
AT5G64540, RGA1, NHL2, ATERDJ3A, AT1G77600, DDL, AT1G80133, AT5G43530, AT5G24480, ARI13, RLP7, AT5G40645, AT5G26180, AT3G49100, ATWHY2, ABCB11, JAL31, AT3G27030, WRKY46, AT4G38490, PTB2, AGP11, RING1A, LBD13, AT3G04300,
AT5G23510, AT4G26470, AT3G18410, AT2G32870, AT5G04710, SYTB, AT3G59830, AT5G63020, AT3G55310, LIG1, AT2G16040, AT5G39790, PnsB2, SAD1, NPC5, AT4G17860, AT3G62900, AT2G47370, AT1G72820, AT1G22730, RSZ22a, EMB3141, AT1G79990, ACO3, AT5G65274,
AT1G43005, AT2G37750, AT4G01230, AT5G28931, SAB, AT5G16940, AT3G42660, AT3G01472, AT3G17400, AT5G56400, AT3G13350, AT2G48090, AT1G53935, AT1G29000, AT3G04550, AT1G32225, AT4G04340, ZIP5, AT3G45851, AT5G06755, AT5G66564, BPC2, EMB2219, AT2G19350, ANX1,
AT1G67360, AT4G34810, AT5G15500, AT3G54460, AT1G17345, AT3G62960, AT1G63230, AT2G44730, AT1G26200, AT1G74370, NRPD1B, GPX6, NFU1, AT5G66420, AT4G26450, AT1G05860, NAC010, AT3G27550, AT3G01015, CHX24, AT4G34265, AT1G27270, AT1G51370, AT1G02410, PCAP1,
XEG113, AT3G02690, AT3G29170, MLH1, AT3G49330, AT3G28958, PBS1, AT4G35295, TSPO, AT2G23790, AT4G02620, AT1G72530, IBR5, AT3G49800, AT5G27530, HSK, AT3G30820, AT1G24580, EIP9, AT2G42955, CLPS3, SUVH6, VPS11, AT4G34450, UKL5,
AT1G52790, AT5G41265, AT1G14230, AT3G45740, OLI2, AT1G57590, AT1G07520, CUL3B, AT3G57785, AT4G03360, RGTA1, EMB1687, AT5G38890, AT5G66290, AT4G26542, AT3G25990, AT5G13230, PSD2, AT1G48670, AT4G18593, AT1G09010, emb2735, AT3G15220, AT3G13437, ARI4,
LHCA2, AT2G31410, AT3G17480, AT2G35070, GTE6, AT2G01780, AT1G22460, MEF3, HB53, NLM1, AT4G00160, UBC23, NUDT16, DER2.1, PP2A-4, AT1G51250, AT1G52650, PPC3, AT3G17460, ENT1, AT1G62886, AT3G02450, CIPK19, SEX1, PBG1,
AT5G55960, MYB111, AGL104, VAMP726, AT1G78820, PAP1, RAB1C, AT5G38400, AT3G23660, AT4G23895, AT1G60460, HSF3, YUC8, HVT1, AT3G03570, MIR156d, COPT4, LBA1, AT5G60820, HRB1, ATR, AT1G05870, THO1, AT2G38590, PUP5,
GSTT2, AT2G42770, NRPA1, AT5G59460, AT5G50230, AT3G02400, AT2G29070, AT5G65030, AT2G44578, A/N-InvC, CYP72A14, AT5G49140, CPD, AT3G01930, AT1G32650, ABCI21, AT4G02540, BIOF, HTB9, VND1, DHNAT2, AT1G68200, DPE1, AT2G18270, CCS,
AT3G09500, AT3G08490, AT1G10730, AGL44, AT1G75230, FLA17, AT5G24600, AT2G16018, AT2G28770, AT1G63490, AT1G73090, RTH, VEP1, AT3G16650, AT3G46020, AT1G18390, AT5G42330, AT1G79890, AT1G09740, ROT3, AT4G19770, YY1, AT2G25310, AT1G34042, AT5G40410,
RALFL20, AT1G34418, AT1G17490, AGL54, DAU1, AT1G04830, LRB3, LCV3, AT1G16840, AT5G42050, AT5G40100, AT3G61160, AT5G26300, AT1G62310, AT5G64401, AT2G39860, AT3G01316, AT3G61715, NSP1, PUP11, AT1G20750, PFA-DSP3, MIR394b, AT5G61990, AT5G66270,
AT1G14205, AT4G39364, AT1G68770, HB-1, AT3G20362, AT3G08650, AT5G03640, AT3G58290, GLIP5, RWA2, AT3G45420, AT2G18980, NAC065, FLS2, AT2G35658, AT2G19180, AT2G15220, XBAT31, PUB13, AT4G33280, AT2G34140, SEP2, AT2G19572, AT1G48560, AT4G12220,
FT1, AT2G33650, AT2G23450, ACP5, AT3G46950, LD, AT3G44070, AT1G21200, GH9A1, AT2G34030, GF14 PHI, VIP1, AT1G68862, GRF11, AT4G15690, AT1G27135, AT3G15260, AT5G65610, AT5G61520, GSTU1, FAB1, ATTRX4, AT2G37975, AT2G23160, GPRI1,
ATG18B, AT4G35360, AT3G02200, AT4G20770, AT1G58230, AT2G16380, AT5G61710, MNS2, MIR162a, AT5G09830, AT4G09850, AT4G24170, NF-YB13, AT2G03460, AT1G12150, AT3G58877, AT3G50895, AT5G59230, AT3G43420, AT1G72030, AT2G41150, AT4G29120, AT2G41960, IMPA-2, AT5G25010,
AT1G70350, AT4G34540, CAT4, AT5G44960, PnsL1, UNE1, RTM2, AT5G04500, ARA-2, MEE53, AT1G65000, AT4G14920, AT3G04180, KCS7, AT1G42430, AT1G79300, EYE, AT1G79090, FIP1, AT5G24970, AT1G01130, AT4G27680, AT3G15300, AT3G26616, SYP131,
AT1G26510, AT3G42786, AT5G52490, AGG2, AT1G55630, FACE2, LLG2, AT3G33293, BLOS2, AT1G69510, ASHH4, DECOY, AT2G24834, SIZ1, EMB2261, PSAE-2, AT3G01190, WRKY71, AT1G76994, NFD1, AT3G28490, AT5G26680, LSM8, AT3G28223, CKS2,
AT3G15180, AT2G32520, CYP712A2, PRN, AGP26, AT1G11850, AT1G71430, AT2G29710, AT3G04700, AT5G33390, AT3G27325, OCT5, AT4G12640, ATRAD17, ZFWD1, VPS28-1, BAG7, AT5G25040, POK, AT4G02740, AT4G13440, AT5G41310, TTL, AT1G59950, AT3G55050,
AT1G04684, AT1G26218, AT3G25545, AT4G09840, AT1G56350, AT4G03630, EICBP.B, CHR38, AT1G32172, AT4G40070, OPR1, ABCI17, AT5G16100, AT3G05755, HMA5, LOV1, AT1G10100, AT2G31140, SCAMP2, GATA12, PMSR2, FRS4, BETA-TIP, AT1G74448, TIM23-1,
AT1G03670, Tudor2, TOM2B, ftsh9, TAF7, AT4G26790, AT2G04940, QWRF9, AT5G51310, AT3G05640, AT3G45730, AT1G53660, SEC5A, HCC2, AT5G40060, AT1G17350, AT5G20180, MEF8S, AT1G78840, ATP5, LPA2, AT5G01380, MAPKKK13, COBL6, AT5G49200,
AT2G47790, AT1G47278, PLE, AT3G02065, AT5G26800, AT4G19870, BGLU10, AT1G14020, AT2G41390, AT2G32240, AT5G44470, AT2G38500, AT3G07460, AT4G14370, AT3G03040, AT5G51170, AT1G46554, TBL13, AT1G14220, CLPB4, CTR1, AT1G08592, AT4G38670, AT3G56610, UMAMIT37,
BCP1, AT2G21550, YDA, AT1G65950, AT4G18823, EMB2773, RCI2A, CHX17, VDD, AT2G41250, AT1G27540, AT1G80140, AT4G13230, AT1G11490, AT1G28500, AT3G51370, AT4G06701, PAS1, AT3G09480, CYCT1;2, DMP2, AT5G63370, La2, AT3G43240, AT4G28480,
ATSK12, AT5G43020, AT3G24850, Cand3, AT4G02210, AT4G01740, AT5G46915, ATRER1A, AT5G25560, RAPTOR1, emb2191, LCR8, AMSH3, AT5G26770, GATA11, AT1G20940, PPR2, AT4G02425, CB5LP, AT1G75717, PMSR1, AT5G45700, ABCG31, AT2G22650, AT4G32130,
GLYI7, PEPC1, CCMH, AT5G64170, AT3G14431, MIR167a, AT5G02960, AT4G17420, AT2G35840, AT1G61260, SHM7, DEG1, AT1G56540, SYNC3, ARI3, PPT2, SPX2, GCL2, PLAT1, AT5G64220, AT1G02475, AT2G26440, MYB70, KCS10, AT3G62336,
AT1G64540, SBE2.1, AT4G23470, GRF10, PRA1.E, AT4G16650, AT4G23030, AT2G33950, AT1G53970, AT4G08460, KINESIN-13A, AT2G01680, RPN8A, AT5G37650, UBC34, AT1G32160, MPK11, GSL1, AT5G54780, AT3G44590, AT1G77655, IDH1, MPI7, PSD1, ELO1,
SESA3, AT2G45245, AT4G19580, AT3G58180, AT4G30050, MSRB3, TASIR-ARF, SDG35, TLP10, AT2G46560, TMN7, cPT1, AT3G02710, ABCG22, AT1G07985, AT5G24040, AT1G15450, AT4G10430, AT5G38500, IAA5, WRKY47, AT5G18940, AT3G33494, AT4G12810, AT3G54120,
EIF2 GAMMA, RBL3, IAA1, RABA2b, AT3G59910, AT1G49850, AT3G49990, AT3G44570, DFO, OLEO1, AT3G46260, AT1G16858, NAC012, AT1G76728, GATA19, AT1G06200, AT3G17365, AT1G36060, CYP88A3, AT2G38660, AT5G51630, AT1G74250, AT5G52160, AT3G04490, AT4G18070,
AT3G05700, AT4G02940, AT2G27505, AT4G24550, AT3G01010, AT5G16610, TBL14, AT1G33490, FER, ARFA1E, MIR159a, AT3G15770, AT5G42090, AT5G55893, AT3G55600, AT2G45990, MEF1, GAI, AUR2, TBL7, AT2G38025, GLR3.4, AT4G39750, AT1G80220, AT3G21210,
LDL2, AT5G62660, AT1G80555, AKR2, AT1G52720, EMB3126, AT5G44040, AT1G50970, AT5G12400, TRM8, AT5G24490, SMC6A, APM1, SCAMP5, AT5G16550, AT4G16000, AT1G20460, AT3G55550, AT5G19930, AT5G44570, AT3G02832, AT1G33100, AT5G48760, AT5G61345, GDPD5,
GSTU19, AT1G62760, GAPA-2, AT3G60090, AT1G15330, AT3G58035, AT1G13880, AT5G20100, AT1G14650, CDC6, AT1G53600, AT5G14880, AT4G25400, AT2G04280, AT4G01600, KEA5, AT1G79100, AT2G24130, AT1G75400, PSP, AT1G29250, TUA5, AT3G60750, AT3G48140, AT3G03440,
AT4G11440, GLE1, KIPK, ZR3, CLPP4, VPS35B, AT2G45403, AT4G18850, EDA30, AT3G42380, CLPX, BRM, AT3G14600, AT2G44198, AT3G08640, JAZ12, PDC2, AT1G31950, AT3G56750, MLP31, AT2G22610, CAX11, AT1G27620, BGLU15, AT5G11640,
TCTP, PSRP2, AT5G07170, AT4G22060, RLP26, AT4G29390, PYM, AT5G04010, RTFL8, AT5G51250, TED6, ICDH, NCS1, TEX1, AT3G04840, AT2G17160, AT5G10890, ATERDJ3B, AT3G21330, HCF243, KELP, AT1G27180, AT1G48145, AT4G19930, AT3G07140,
AT1G27870, AT5G46460, AT1G19397, AT4G14230, CESA9, AT5G60140, AT4G15475, AT2G22160, ATG8D, AT4G35710, AT1G14680, GT-1, AT2G47200, MEE18, AT2G19280, AT5G05140, AT1G63730, GATA29, DEG16, AT3G03080, AT5G59940, CXXS2, AT1G44542, AT2G21690, AT5G51270,
AT3G04780, Hsp70-15, AT1G78040, AT3G59950, AT5G61670, AT1G67130, RGTB1, AT1G11608, AT5G08760, AT2G04115, AT3G61678, DET1, DL1C, XCT, AT1G02360, AT5G25757, AT3G50123, RHA2B, AT5G11600, SWAP70, AT4G17200, CLS, AT3G03070, AT5G02460, CGR3,
AT5G14011, AT5G56700, AT3G58310, NF-YB2, AT4G05018, RPL34, PPX1, AT3G24060, AT5G67640, AT2G23890, UBC1, MES16, AT3G21670, HEC3, RGF8, AT1G24160, AT1G07830, RPL4, CHLI1, MYB122, ISI1, AT2G31930, AT4G33945, ATMAP65-6, AT4G27250,
JAL34, AT2G14255, AT5G61310, AT3G24870, AT2G43160, AT1G21695, CHX20, AT3G15350, AT1G08870, AT5G14410, CYCB2;4, AT2G45500, AT3G28900, AT4G27620, AT1G07615, AT4G30845, GAUT3, AT3G02640, MIR393a, HMG1, AT1G05350, AT5G54200, AT1G65541, CRY2, AT4G36640,
AT3G06780, AT3G01311, AT4G05060, CYCA3;2, AT5G22545, AT1G50410, PUB8, IMPL2, SUT2, AT5G15810, AT5G10630, AT1G07710, PPa3, AT3G57840, TAF13, ACR3, EIF4B1, ARP7, AT5G64541, AT1G34770, AT1G11100, AKR4C8, AT5G62830, AT2G34540, AT4G31490,
AT1G61280, AT1G03150, AT2G47020, AT1G20135, UBQ1, AT5G53340, AT5G55800, AT4G11410, AT1G17360, AT1G31335, RGP2, AGL71, ADT4, AT4G03610, CNGC19, AT4G25210, PP2-A5, AT1G68710, AT4G02725, EXO70C1, AT3G59040, GRF7, AT5G46610, FRD3, NAC105,
AT1G61360, AT5G01980, NUDT24, AT5G40720, AT1G25360, AT5G07490, RS2Z33, ERD1, EMB1793, PTP1, AT2G19730, AT2G47680, AT5G07842, AT2G40980, AT1G53800, AT1G10280, AT4G32375, AT3G08630, PBL1, AT1G64107, AT5G65600, BNQ2, AT1G71970, AT4G30670, AT5G12236,
AT4G30660, AT1G67910, AT2G43550, AT3G11110, AT1G71015, AT3G03776, PQL3, AT3G29070, ALMT9, AT2G41830, AT1G27610, AT4G02541, AT2G29020, AT2G40070, AT5G42060, AT5G44830, AT3G13280, AT3G55590, FIP2, AT2G39500, AT2G37160, AT3G24200, AT4G25835, FTA, AT4G04580,
SYTA, AT3G20365, AT3G23300, XTH29, GSTF14, AT4G38495, AT3G11880, AUG2, ILR1, AT5G50330, AT5G48350, FIB, AT5G13720, AT1G31730, AT1G26300, AT3G05390, AT3G58430, AT2G34290, AT2G37362, AT3G01260, AT2G28426, AT4G30760, AT1G65510, AT3G13857, AT1G23040,
AT1G24575, AT5G48040, AT4G05400, RPL15, AT4G34670, AT3G16175, GAMMA-ADAPTIN 1, AT5G06370, AT4G14100, ARI10, RPS19, AT1G76185, AT3G13062, AT3G12190, AT3G06868, AT4G25280, AT4G18260, AT5G54540, MEO, UGT73D1, AT3G56470, ATE1, AT1G80880, EMB2769, AT5G19570,
AT5G02505, AT3G61790, AT1G45230, MIR399d, AT3G28321, IAA16, AT2G14800, dNK, GDH2, SK5, AT1G04420, AT1G71090, NDPK1, AT1G11785, AT1G13000, SDH4, AT4G03565, DPMS3, ARI11, AT5G45469, AT1G29952, AT3G12620, AT1G65010, AT3G62285, NTM1,
AT5G66810, AT1G67250, AT1G51040, AT2G36690, ASY1, AT2G35040, AT1G46912, AT3G02242, AT4G11985, AT2G40130, AT4G29990, AT4G33100, GLYR1, ABA2, AT1G71900, SPPA, AT1G62935, AT1G02480, AT4G22840, AT1G60505, AT4G02555, EXPA16, AT5G14050, AT5G54145, AT3G14700,
ZF2, CBL8, AT3G24332, AT1G19660, AT3G01740, CXE12, AT4G28890, AT5G14540, TIP1;3, PnsB1, AT1G78172, AT3G49510, AT1G19370, AT1G05430, ASE2, AT4G38310, EDA8, CYP79A2, AT3G18190, AT2G34970, AT1G08890, AT4G32870, AT1G37007, AT2G22120, AT3G48275,
p24beta2, AT2G17150, RBL12, AT5G25500, SOT12, AT1G03350, AT4G02630, AT1G23350, PDIL5-1, AT5G63500, AT5G67245, AT1G30640, AT3G04230, AT1G34380, AT1G52325, AT3G43550, AT2G22690, AT1G02405, PNC2, RSW3, AT1G27190, GGT1, AT1G24485, AT4G09880, CBL7,
AT5G02280, AT3G50860, AT4G10080, AT1G12015, Cand2, AT1G64142, AT1G09995, AT5G58030, AT3G43850, AT1G23037, AT1G59570, AT3G14205, ALN, UVR3, TRANS11, AT2G15860, AT5G02650, GlcNAc1pUT1, AT3G01400, AT1G51540, AT1G55625, AT3G42728, AT3G60560, MCC1, NG1,
AT1G62820, ERF1-2, VPS46.2, AT1G60070, PTAC6, AT2G42220, NDF5, AT5G39020, AT5G20856, AT1G15770, APX2, APS2, CLE22, AT2G16510, AT2G17020, AT5G47430, MIR777, AT2G47970, PPAN, PAP20, AT4G27300, MGT9, OTP85, EMB1968, AT3G01030,
AT1G16940, AT3G51210, AT2G42005, CSY5, AT4G16920, AT5G15948, AT4G28670, AT3G21170, AT3G14760, RCAR3, AT5G63700, AT2G03290, AT4G31136, AT3G28715, AT5G39480, AT5G47480, AT3G05100, AT3G28600, AT4G30600, AT5G50460, AT1G76740, AT2G27740, AT5G28590, AT2G32640, AT3G45525,
AT2G44060, RALFL31, AT4G12170, AT4G38690, AT4G38060, AT4G39150, AT4G35940, GGP3, AT5G16360, Tic62, AT3G45220, OSB4, AT2G33705, AT4G09970, AT1G21770, AT3G06270, RRA3, ADK2, AT3G29431, AT5G26100, AT4G38250, AT1G19115, MC2, AT2G17300, AT3G45310,
AT3G44805, AT3G18470, AT5G49410, BSH, AT2G33430, AT2G41600, MRH2, AT1G44780, AT2G02835, AT4G18580, MYB77, HVA22K, NIH, PLIM2a, AT3G24150, AT4G24820, TMN1, AT4G35110, CEL3, BPM4, AT3G13277, AT3G13224, AT5G15510, RPS17, WRKY69,
AT1G63100, FRU, XTH28, AT5G19130, PHT2;1, SCL21, ITPK4, VTI1B, AT2G30505, ABCF4, AT3G59180, AT1G61415, CPK20, AT2G21160, AT5G51845, AT3G26100, AT1G22010, AT5G06750, CEF, MOS6, AT2G30985, AT4G04790, AT5G07600, AT1G03560, AT5G53990,
SQP1, AT3G31430, SDG11, NAC006, SOL1, AT1G37020, IQD7, AT5G22720, AT1G33090, AT2G32750, AT5G43620, AT2G14880, AT5G42957, AT2G36650, AT3G59230, GOS11, cPT5, AT3G12870, NUDX15, AT5G40880, AT3G19230, MIR160a, PMD2, CDT1, ATSYP24,
AT5G38590, AT3G58980, AT1G71828, AT3G01130, IAR1, CTF7, AT4G11730, AT3G46875, AT2G43370, AT1G31175, AT1G52350, FMO GS-OX2, AHP5, AT1G67105, AT2G32280, AT2G44640, TRX1, PP2-B10, AT2G16225, AT2G37370, RPP13, AT2G21010, AT2G21260, VRN5, RSL1,
AT5G63190, ALF5, DREB1A, AT3G52765, AT1G65907, ABCG41, AT5G09620, AT4G31170, AT1G36050, AT1G07480, AT2G38730, bHLH34, AT1G37162, AT3G01620, AT3G44210, SAR2, AT5G52220, AT1G12160, SAM1, AT3G48400, BAM7, AT2G31390, AT3G05250, NF-YB3, AT1G13910,
AT5G47980, AT4G31360, AT5G08650, AT5G24318, AtkdsA1, AT4G01290, AT1G28080, AT5G64590, GLN1;5, AT5G47390, AT3G13674, ARI1, AT4G18110, GSNAP, AT4G16095, PEN2, RBP45A, AT4G37409, AT3G48490, AT2G45135, AT1G16640, LBD11, CYT1, AT1G68260, AT3G03560,
AT3G24830, AT5G61620, AT2G01100, AT1G31760, STM, TMO6, AT5G63000, AT3G10250, AT2G02410, AT1G18940, AT1G43770, AT1G24159, AT3G60050, SHOC1, AT1G28710, AT4G38290, VPS28-2, AT1G64320, KAK, AT3G42155, NPX1, AT4G29480, AT2G20790, AT5G50110, AT3G63220,
AT4G04960, AT1G07990, IQD5, AT5G58540, AT3G02160, ARF9, AT4G04690, DAL1, AT5G41560, AT1G29160, AT4G32475, AT1G71060, TUA2, AT2G22802, AT1G50000, AT5G25415, PMSR3, AT1G75590, AT4G21250, AT3G20730, AT5G46000, ACA4, AT3G56460, AT4G12370, AT2G16450,
AT5G02730, AT3G15250, AT3G12020, AT1G67300, AT2G22110, AT2G43470, AT5G11580, AT2G32905, GAUT2, AT3G23740, AT5G65960, AGP30, EDA36, AT4G02030, HDA08, ARFA1F, AT5G53140, AT3G45630, mtLPD2, AT3G61750, CRR42, AT5G18990, AT1G73066, AT1G76380, AT5G47620,
TIF3B1, ABCG35, CW7, CYTC6A, AT2G42020, KINESIN-12B, CLC-F, AT3G04040, AT2G24545, AT5G15880, AT1G28180, IRX9, AT3G44935, AT4G11350, AT1G33670, AT4G39672, SMO1-2, AT5G02530, AT5G14510, AT1G48580, TIM44-1, AT5G54910, AT3G50300, BUG22, HDG3,
AT2G46810, VHA-E3, AT4G32920, AT3G16530, AT4G37110, AT2G30940, AT3G26612, VPS35A, AT5G34930, AT4G27090, AT4G27654, AT5G59760, GTE2, AT1G07100, AT2G25312, AT2G14045, AT1G26650, WRKY65, AT5G16280, AT5G19670, AT3G29800, AT5G52620, UTR1, AT2G19540, AT1G72190,
AT4G21010, AT4G32285, AT1G70360, TBL21, AT4G05091, GATL4, ROPGEF7, MC1, AT3G15055, AT4G26730, ER, AT4G18740, AT4G31430, SOUL-1, AT1G53550, XXT5, MYB115, RAB7B, AT5G59450, AT3G48440, AT1G76910, AT5G18525, STP14, UEV1D-4, AT4G33710,
AT3G01580, AT1G05070, AT4G26095, AXS2, AT2G46300, AT2G30090, AT1G16790, AT1G16560, AT4G25770, MC4, AT2G33910, AT2G38570, AT5G57300, AT1G50080, MIR393b, AT5G02000, STN7, CHX10, AT1G19396, AT4G29650, AT3G52110, AT2G03230, AT4G12840, AT1G61330, AT1G26815,
AT2G46670, AT5G55140, AT5G20858, SHH2, AT2G22220, AT5G52150, AT1G80230, AT1G74220, DAR2, AT1G20515, AT3G49055, AT3G63390, AT1G47885, HAE, AT5G16890, ELF4-L4, AT1G06210, AT2G37150, AT2G37470, AT3G47080, AT1G61410, FRL2, AT1G64572, AT5G59470, AT2G36680,
PYL4, BZIP53, AT2G25740, AT1G34047, APC7, AtCDC48C, MTACP-1, ERMO2, AT5G11490, AT1G28120, TFIIB, AT2G30960, AT5G54865, PKP-ALPHA, AT4G19890, BG1, AT2G15640, LCR53, AT2G33690, AT2G12557, DEG7, AT1G62780, FBD1, AT3G50420, AT1G51730,
AT3G61320, STY17, AT1G76405, RANGAP2, AT1G52343, HTA11, AT5G41980, AT5G01175, MPK12, AT5G14360, AT1G61540, LOX4, AT2G34530, AT5G59740, AT3G27590, ACP1, AT3G45830, AT5G46090, ELF3, Phox2, AT5G07380, AT5G17190, THY-2, AT5G60570, AT2G02630,
ABCB23, AT5G48412, ATGRIP, AT3G18310, AT2G23070, CAM2, AT2G24780, AT2G16405, UBL5, AT1G27330, GIP1, AT5G26610, GDU5, AT1G26660, AT5G40150, AT5G22355, AT3G07030, POD1, AT4G07932, AT1G14549, AT2G01275, SD1-29, AT3G28570, MIR168a, AT4G11690,
SETH5, emb2394, MTHFR1, VHA-A, AT2G15440, AT5G60335, AT3G02670, PAT2, AT1G28790, MAP1B, AT1G52330, AT1G28815, AT2G04235, AT4G02485, AT2G16016, AT4G16150, PROPEP4, WEE1, FDM5, ABCB5, AT3G29010, WRKY32, AT2G19890, c-NAD-MDH1, BPM6,
AT4G30840, FRS6, AT1G03746, AT2G38646, LCV1, NAC2, AT4G28068, UGT85A4, AT5G44283, CKX2, AT4G08760, AT1G06900, EXL6, RR16, AT4G26965, AT2G04900, AT5G59945, AT5G52901, HTB4, AT2G20690, AT5G05900, AT2G33006, AT3G62240, AT2G05970, SPL8,
LCBK1, TPR1, AT3G57340, SGT1B, AT1G05080, AT3G01860, MEF19, AT1G59960, AT5G66860, AT5G48960, AT2G22482, AT1G29960, AT1G79390, AT4G09120, DNF, AT5G03310, AT5G12090, AT5G63340, AT3G24100, GILP, RIBA3, SAG18, RPL10B, PBP1, AT1G09730,
AT3G60370, AT5G47920, AT3G46210, AT1G48090, AT1G72570, PAP19, AT4G38980, AT1G07930, VTI13, AT5G43550, MIR161, AT2G30760, AT2G32910, AT3G53970, STOP1, NdhS, AT3G54363, LUH, AT5G28150, AT2G25870, AT5G61350, CYCP4;1, AT4G08240, AT3G45940, AT1G07660,
NYC1, AT1G15130, AT5G48770, AT1G06470, AT1G30760, CNGC13, GAPC2, AT4G26540, AT5G65570, G1, BLOS1, AT5G39590, PP2-A7, AT1G17615, AT1G18950, AT2G25330, MUB5, BSK6, CDKD1;1, AT4G22030, AT1G11960, AT1G17160, COR27, AT2G15029, HAP6,
LCR55, COW1, AT4G17540, AT3G08890, AT1G24300, AT2G16030, AT5G10455, AT5G51440, AT3G21710, AT4G38070, SWN, ATP3, AT5G50360, DOT4, ATKDSA2, AT2G41760, AT5G47420, AT2G30620, AT2G22900, AT5G51520, AT5G57500, TMN6, AT2G31940, AT1G11925, AT2G09840,
SYP112, AT1G30630, AT5G67220, AT4G34630, AT1G74330, ATPI4K ALPHA, AT2G29628, AT1G72390, BNQ3, AT3G01730, ARF3, AT5G03450, UGE1, CIPK18, AT5G13825, MIR774a, AT5G60170, AT1G11900, AT5G28220, AT4G01650, AT3G47140, AT4G23460, POLD3, AT2G42240, FLS1,
AT5G13225, AT1G29951, PTAC3, AT3G25840, MAPR4, AT1G59453, UBC10, ADL6, NOP10, AT1G27430, AT3G41761, AT5G42860, AT4G38870, AT1G20015, AGO1, AT1G23710, ATSAC1, GID1C, AT4G39838, AT5G17250, AT5G18460, AT2G35736, AT3G15630, FBX2, AT2G18330,
VMA10, ADF2, AT2G48020, AT4G38545, AT3G60730, AT4G16180, MGT4, AT5G19300, AT2G42660, AT5G52605, AT5G66607, AT1G06645, AT1G44160, AT4G30650, AT3G20720, AT5G44220, AT3G58320, AT1G16430, AT2G29790, AT4G03150, AT1G75200, PDE149, AT1G77765, IDH-V, AT5G54000,
SPL14, AT4G18060, AT3G54500, AT2G38430, AT1G52510, AT1G34350, AT1G77350, AT5G36240, PRE5, VPS41, AT4G29750, AT1G22930, AT3G20790, AT2G10950, AT3G55646, AT3G10526, AT5G44286, AT4G34695, MIRO2, AT1G31440, GLIP6, AT5G56120, AT1G61700, AT4G14330, MPK20,
AT3G56720, AFB3, AT2G21235, RCY1, AT1G71410, AT5G58450, AT4G03000, AT5G61950, AT1G64255, AT3G19055, AT5G03345, AT4G17310, AT2G34740, RABB1C, AT3G03430, AT5G46270, AT3G51980, AT1G01830, RAN-1, AT4G32350, AT1G35340, AT5G28820, UPS1, NPR4, GATA16,
KDR, AT3G19010, CMPG1, PHOS32, UBC33, AT2G17972, SIK1, AT3G06830, AT1G07885, RBL1, AT2G25320, HSP1, AT1G80540, EMB2761, AT1G28780, AT5G25080, CYCD3;2, AT5G02450, XTH24, MAG1, AT4G14695, CAN, AT1G61670, AT1G33700, AT5G56190,
AT3G10915, AT5G17120, AT1G20795, HB20, Hsp89.1, CRR21, AT3G49720, GLN1;4, ACA8, MAC5A, ARR6, ARAD2, OVA5, GLB1, KUF1, FDM3, AT3G48390, GSTF8, ELM1, CAP1, SYP32, HOS3-1, AT5G05120, AT2G37240, GRF3

Family: C2C2gata
Product: GATA transcription factor 20
GEO sample: GSM1925215
